# UTP-C complex

Organism: Saccharomyces cerevisiae S288C
Source: Gene Ontology annotations
Aspect: cellular component
Evidence codes: IBA biological aspect of ancestor; IDA direct assay; IEA electronic annotation; NAS non-traceable author statement

A protein complex that forms a subcomplex of the 90S preribosome. In S. cerevisiae, it is composed of Rrp7p, Utp22p, Ckb1p, Cka1p, Ckb2p and Cka2p.

Genes annotated directly (6):
- CKA2 (casein kinase 2 catalytic subunit CKA2): part of, IDA PMID:17515605; NAS PMID:17515605; IEA
- CKB2 (casein kinase 2 regulatory subunit CKB2): part of, IDA PMID:17515605; NAS PMID:17515605; IBA; IEA
- CKA1 (casein kinase 2 catalytic subunit CKA1): part of, IDA PMID:17515605; NAS PMID:17515605; IEA
- CKB1 (casein kinase 2 regulatory subunit CKB1): part of, IDA PMID:17515605; NAS PMID:17515605; IBA; IEA
- RRP7 (Rrp7p): part of, IDA PMID:17515605; NAS PMID:17515605; IBA
- UTP22 (rRNA-processing protein UTP22): part of, IDA PMID:17515605; NAS PMID:17515605; IBA

Identifier: GO:0034456
Synonyms: Rrp7p-containing subcomplex of 90S preribosome
Parent terms: is a nuclear protein-containing complex; part of nucleolus; part of 90S preribosome
